microRNA set: learning or memory
Species: Mus musculus
Database: miEAA, miRPathDB GO Biological process mature

microRNAs (3):
mmu-miR-1948-3p mmu-miR-16-5p mmu-miR-568
